# protein lipidation (GO:0006497)

Organism: Rattus norvegicus
Source: miEAA, GO Annotations indirect mature

microRNAs (2):
rno-miR-152-3p rno-miR-30a-5p
